# transmembrane receptor protein tyrosine kinase signaling pathway

Organism: Homo sapiens
Source: miEAA, miRPathDB GO Biological process mature

microRNAs (77):
- hsa-miR-34c-5p
- hsa-miR-199a-3p
- hsa-miR-519c-3p
- hsa-miR-139-5p
- hsa-miR-133b
- hsa-miR-128-3p
- hsa-miR-6838-5p
- hsa-miR-126-3p
- hsa-miR-16-2-3p
- hsa-miR-185-5p
- hsa-miR-30a-3p
- hsa-miR-130a-3p
- hsa-miR-155-3p
- hsa-miR-133a-3p
- hsa-miR-221-3p
- hsa-miR-21-5p
- hsa-miR-30a-5p
- hsa-miR-19b-3p
- hsa-miR-182-5p
- hsa-miR-22-3p
- hsa-miR-4799-5p
- hsa-miR-519a-3p
- hsa-miR-132-3p
- hsa-miR-195-3p
- hsa-miR-152-3p
- hsa-miR-7-1-3p
- hsa-miR-194-5p
- hsa-miR-135a-5p
- hsa-miR-1-5p
- hsa-miR-429
- hsa-miR-31-5p
- hsa-miR-647
- hsa-miR-200c-3p
- hsa-miR-196b-3p
- hsa-miR-206
- hsa-miR-200a-3p
- hsa-miR-625-3p
- hsa-miR-200b-3p
- hsa-miR-34a-5p
- hsa-miR-15b-5p
- hsa-miR-4678
- hsa-miR-145-5p
- hsa-miR-301b-3p
- hsa-miR-148a-3p
- hsa-miR-124-3p
- hsa-miR-130b-3p
- hsa-miR-29a-3p
- hsa-miR-141-3p
- hsa-miR-424-5p
- hsa-miR-204-5p
- hsa-miR-19a-3p
- hsa-miR-15a-5p
- hsa-miR-205-5p
- hsa-miR-125a-5p
- hsa-miR-223-3p
- hsa-miR-4761-3p
- hsa-miR-548e-5p
- hsa-miR-218-5p
- hsa-miR-138-5p
- hsa-miR-503-5p
- hsa-miR-497-5p
- hsa-miR-143-3p
- hsa-miR-583
- hsa-miR-125b-5p
- hsa-miR-451a
- hsa-miR-31-3p
- hsa-miR-224-5p
- hsa-miR-29b-3p
- hsa-miR-1181
- hsa-miR-195-5p
- hsa-miR-495-3p
- hsa-miR-378a-3p
- hsa-miR-33a-5p
- hsa-miR-101-3p
- hsa-miR-140-5p
- hsa-miR-155-5p
- hsa-miR-199a-5p
